voltage-gated potassium channel complex
Homo sapiens, Gene Ontology annotations

A protein complex that forms a transmembrane channel through which potassium ions may cross a cell membrane in response to changes in membrane potential.

Identifier: GO:0008076
Synonyms: voltage gated potassium channel complex; voltage-dependent potassium channel complex; voltage-sensitive potassium channel complex
Parent terms: is a potassium channel complex; is a plasma membrane protein complex
Child terms with annotated genes: Kv4.2-KChIP2 channel complex (2); Kv4.3-KChIP1 channel complex (2); HCN channel complex (4); inward rectifier potassium channel complex (5)
Aspect: cellular component
Evidence codes: IBA biological aspect of ancestor; IC inferred by curator; IDA direct assay; IEA electronic annotation; IMP mutant phenotype; IPI physical interaction; ISS sequence or structural similarity; NAS non-traceable author statement; TAS traceable author statement

Genes annotated directly (67):
- KCNG3 (potassium voltage-gated channel modifier subfamily G member 3): part of, IDA PMID:19074135; IEA; IBA
- KCNJ6 (potassium inwardly rectifying channel subfamily J member 6): part of, TAS PMID:7796919; IEA
- KCNS2 (potassium voltage-gated channel modifier subfamily S member 2): part of, IEA; ISS; IBA
- KCNIP1 (potassium voltage-gated channel interacting protein 1): part of, IDA PMID:10676964; IDA PMID:17187064; IBA; IEA
- KCNG2 (potassium voltage-gated channel modifier subfamily G member 2): part of, TAS PMID:10551266; IEA; IBA
- KCNG4 (potassium voltage-gated channel modifier subfamily G member 4): part of, IDA PMID:19074135; IEA; IBA
- KCNA2 (potassium voltage-gated channel subfamily A member 2): part of, IDA PMID:11086297; TAS PMID:2251283; IEA; IBA
- KCNJ3 (potassium inwardly rectifying channel subfamily J member 3): part of, IDA PMID:20560207; TAS PMID:8804710; IEA
- KCNN1 (potassium calcium-activated channel subfamily N member 1): part of, TAS PMID:8781233
- KCNC1 (potassium voltage-gated channel subfamily C member 1): part of, TAS PMID:1400413; IDA PMID:23734863; IEA; ISS; 1 more
- KCNA1 (potassium voltage-gated channel subfamily A member 1): part of, IMP PMID:10585425; IDA PMID:11086297; IEA; IBA
- KCNMB4 (potassium calcium-activated channel subfamily M regulatory beta subunit 4): part of, IDA PMID:10692449; IBA; IEA
- KCNA4 (potassium voltage-gated channel subfamily A member 4): part of, TAS PMID:2001794; IMP PMID:8495559; IEA; ISS; 1 more
- KCNC3 (potassium voltage-gated channel subfamily C member 3): part of, IDA PMID:16501573; IDA PMID:21479265; IDA PMID:23734863; IDA PMID:26997484; 2 more
- LRRC55 (leucine rich repeat containing 55): part of, IDA PMID:22547800; IBA
- LRRC52 (leucine rich repeat containing 52): part of, IDA PMID:22547800; IBA; IEA
- KCNMA1 (potassium calcium-activated channel subfamily M alpha 1): part of, IDA PMID:7573516; IDA PMID:7877450; IDA PMID:7993625
- KCNIP4 (potassium voltage-gated channel interacting protein 4): part of, ISS; IBA; IEA
- KCNB2 (potassium voltage-gated channel subfamily B member 2): part of, TAS PMID:9612272; IEA; ISS; IBA
- KCNH4 (potassium voltage-gated channel subfamily H member 4): part of, TAS PMID:10455180
- HCN2 (hyperpolarization activated cyclic nucleotide gated potassium and sodium channel 2): part of, TAS PMID:9630217
- KCNE3 (potassium voltage-gated channel subfamily E regulatory subunit 3): colocalizes with, IDA PMID:12954870; IEA
- AMIGO1 (adhesion molecule with Ig like domain 1): colocalizes with, ISS; IBA; IEA
- KCNC4 (potassium voltage-gated channel subfamily C member 4): part of, TAS PMID:1920536; IEA; IBA
- KCNE2 (potassium voltage-gated channel subfamily E regulatory subunit 2): colocalizes with, IDA PMID:19219384 | part of, IDA PMID:10219239; TAS PMID:10219239; IBA
- KCNJ2 (potassium inwardly rectifying channel subfamily J member 2): part of, IDA PMID:12086641
- KCNJ14 (potassium inwardly rectifying channel subfamily J member 14): part of, TAS PMID:9592090
- KCNMB2 (potassium calcium-activated channel subfamily M regulatory beta subunit 2): part of, IDA PMID:10692449; IBA
- KCNIP2 (potassium voltage-gated channel interacting protein 2): part of, NAS PMID:11287421; IDA PMID:21493962; TAS PMID:26016905; IBA; 1 more
- KCNN4 (potassium calcium-activated channel subfamily N member 4): part of, IC PMID:18796614; TAS PMID:9380751
- KCNK1 (potassium two pore domain channel subfamily K member 1): part of, TAS PMID:8605869
- KCNE1 (potassium voltage-gated channel subfamily E regulatory subunit 1): colocalizes with, IDA PMID:19219384 | part of, IDA PMID:17289006; IPI PMID:19521339; IDA PMID:19646991; IC PMID:8900283; 2 more
- KCNJ8 (potassium inwardly rectifying channel subfamily J member 8): part of, TAS PMID:7890693
- KCNA3 (potassium voltage-gated channel subfamily A member 3): part of, TAS PMID:1373731; IEA; IBA
- AKAP9 (A-kinase anchoring protein 9): part of, IDA (part of heart) PMID:11799244
- KCNE5 (potassium voltage-gated channel subfamily E regulatory subunit 5): part of, IDA PMID:12324418; IDA PMID:21493962; IBA
- KCNIP3 (potassium voltage-gated channel interacting protein 3): part of, ISS; IBA; IEA
- CNTNAP2 (contactin associated protein 2): part of, IDA PMID:10624965; NAS PMID:10624965
- KCNK6 (potassium two pore domain channel subfamily K member 6): part of, TAS PMID:10075682
- KCNAB2 (potassium voltage-gated channel subfamily A regulatory beta subunit 2): part of, IDA PMID:11086297; IBA
- KCNH5 (potassium voltage-gated channel subfamily H member 5): part of, IDA PMID:11943152; IDA PMID:12135768; IBA; IEA
- KCNH2 (potassium voltage-gated channel subfamily H member 2): part of, IMP PMID:25281747; IDA PMID:7604285; IDA PMID:7736582; IDA PMID:8587608
- KCNQ1 (potassium voltage-gated channel subfamily Q member 1): part of, IDA PMID:16002409; IDA PMID:17289006; IPI PMID:19521339; IDA PMID:19646991; 4 more
- DPP6 (dipeptidyl peptidase like 6): part of, IDA PMID:18364354; IBA
- DPP10 (dipeptidyl peptidase like 10): part of, IPI with UniProtKB:Q62897 PMID:27198182; IBA
- KCNJ5 (potassium inwardly rectifying channel subfamily J member 5): part of, IDA PMID:20560207; TAS PMID:8834003; IEA
- KCNQ5 (potassium voltage-gated channel subfamily Q member 5): part of, IDA PMID:10787416; IDA PMID:11159685; IBA
- STX1A (syntaxin 1A): colocalizes with, ISS; IEA
- KCNF1 (potassium voltage-gated channel modifier subfamily F member 1): part of, IEA; ISS; IBA
- KCNA6 (potassium voltage-gated channel subfamily A member 6): part of, TAS PMID:2347305; IEA; ISS; IBA
- KCNH1 (potassium voltage-gated channel subfamily H member 1): part of, IDA PMID:11943152; IDA PMID:22732247; TAS PMID:9738473; IBA; 1 more
- KCNQ2 (potassium voltage-gated channel subfamily Q member 2): part of, IDA PMID:27564677; IDA PMID:28793216; IDA PMID:9836639; IBA; 1 more
- KCNMB3 (potassium calcium-activated channel subfamily M regulatory beta subunit 3): part of, IDA PMID:10692449; IBA
- KCND2 (potassium voltage-gated channel subfamily D member 2): part of, IDA PMID:15454437; IDA PMID:24811166; IEA; IBA
- KCNG1 (potassium voltage-gated channel modifier subfamily G member 1): part of, IDA PMID:19074135; IEA; ISS; IBA
- KCNAB1 (potassium voltage-gated channel subfamily A regulatory beta subunit 1): part of, IMP PMID:10585425; IBA
- KCNB1 (potassium voltage-gated channel subfamily B member 1): part of, IDA PMID:19074135; IDA PMID:19223394; IEA; ISS; 1 more
- KCND3 (potassium voltage-gated channel subfamily D member 3): part of, IDA PMID:21493962; TAS PMID:8734615; IEA; IBA
- KCNA5 (potassium voltage-gated channel subfamily A member 5): part of, IDA PMID:1986382; IDA PMID:23264583; IEA; IBA
- KCNS1 (potassium voltage-gated channel modifier subfamily S member 1): part of, IDA PMID:10484328; IEA; IBA
- LRRC26 (leucine rich repeat containing 26): part of, IDA PMID:20613726; IDA PMID:22547800; IBA; IEA
- LRRC38 (leucine rich repeat containing 38): part of, IDA PMID:22547800; IBA; IEA
- CTTN (cortactin): colocalizes with, IDA PMID:12151401; IEA
- KCNJ16 (potassium inwardly rectifying channel subfamily J member 16): part of, NAS PMID:11060447
- KCNQ3 (potassium voltage-gated channel subfamily Q member 3): part of, IDA PMID:11159685; IDA PMID:27564677; IDA PMID:28793216; IBA; 1 more
- KCNC2 (potassium voltage-gated channel subfamily C member 2): part of, IEA; ISS; IBA
- KCNJ4 (potassium inwardly rectifying channel subfamily J member 4): part of, TAS PMID:8051145

Genes annotated directly: part of, IBA (4):
KCNAB3, KCNMB1, KCNQ4, KCNE4

Genes annotated directly: part of, IEA (4):
CALM1 KCNJ9 CALM2 CALM3

Genes annotated directly: colocalizes with, ISS (4):
SNAP25, VAMP2, DLG4, DLG2

Genes annotated directly: part of, IEA; IBA (6):
- KCNA10 (potassium voltage-gated channel subfamily A member 10)
- KCNA7 (potassium voltage-gated channel subfamily A member 7)
- KCND1 (potassium voltage-gated channel subfamily D member 1)
- KCNS3 (potassium voltage-gated channel modifier subfamily S member 3)
- KCNV1 (potassium voltage-gated channel modifier subfamily V member 1)
- KCNV2 (potassium voltage-gated channel modifier subfamily V member 2)

Further genes annotated to more specific terms (3):
- HCN3 (hyperpolarization activated cyclic nucleotide gated potassium channel 3)
- HCN4 (hyperpolarization activated cyclic nucleotide gated potassium channel 4)
- HCN1 (hyperpolarization activated cyclic nucleotide gated potassium channel 1)
